Organism: Homo sapiens
Source: Probes & Drugs

Targets (7):
- AAK1 (AP2 associated kinase 1): inhibitor; biochemical pActivity 6.26
- BMP2K (BMP2 inducible kinase): inhibitor; biochemical pActivity 5.84
- CDK1 (cyclin dependent kinase 1): cellular pActivity 5.74
- CDKL5 (cyclin dependent kinase like 5): inhibitor; biochemical pActivity 6.01
- CLK1 (CDC like kinase 1): inhibitor; biochemical pActivity 6.48
- CLK4 (CDC like kinase 4): inhibitor; biochemical pActivity 6.33
- DYRK1A (dual specificity tyrosine phosphorylation regulated kinase 1A): inhibitor; biochemical pActivity 6.36

Compound: RO4509200-000
